nuclear protein quality control by the ubiquitin-proteasome system
Candida albicans SC5314, Gene Ontology annotations

A protein quality control pathway that results in the breakdown of misfolded, damaged or unassembled proteins via a mechanism in which the proteins are ubiquitinated, and then targeted to nuclear proteasomes for degradation.

Identifier: GO:0071630
Synonyms: nucleus-associated proteasomal ubiquitin-dependent protein breakdown; nucleus-associated proteasomal ubiquitin-dependent protein catabolism; nucleus-associated proteasomal ubiquitin-dependent protein degradation; ubiquitin-dependent catabolism of misfolded proteins by nucleus-associated proteasome
Parent terms: is a protein quality control for misfolded or incompletely synthesized proteins; is a proteasome-mediated ubiquitin-dependent protein catabolic process; part of cellular response to misfolded protein
Aspect: biological process
Evidence codes: IBA biological aspect of ancestor

Genes annotated directly (1):
- CAALFM_C109840CA (uncharacterized protein): involved in, IBA
